HLA-DRA
Homo sapiens, miEAA, NPInter mature

microRNAs (16):
hsa-miR-508-3p hsa-miR-4276 hsa-miR-541-3p hsa-miR-4267 hsa-miR-922 hsa-miR-1202 hsa-miR-1303 hsa-miR-3194-5p hsa-miR-616-3p hsa-miR-875-3p hsa-miR-2054 hsa-miR-573 hsa-miR-608 hsa-miR-298 hsa-miR-1245a hsa-miR-762
